# NOTCH1 (notch receptor 1)

Organism: Homo sapiens
Source: TransmiR v3, literature

Activated microRNAs (1):
- hsa-mir-223: PMID 24727676
